# double-strand break repair via break-induced replication (GO:0000727)

Organism: Homo sapiens
Source: miEAA, GO Annotations indirect mature

microRNAs (222):
hsa-let-7a-5p, hsa-let-7b-5p, hsa-miR-1-3p, hsa-miR-101-3p, hsa-miR-103a-3p, hsa-miR-106a-5p, hsa-miR-106b-5p, hsa-miR-107, hsa-miR-1180-3p, hsa-miR-1206, hsa-miR-1207-5p, hsa-miR-1226-3p, hsa-miR-122b-3p, hsa-miR-122b-5p, hsa-miR-124-3p, hsa-miR-1251-5p, hsa-miR-1260b, hsa-miR-1265, hsa-miR-1281, hsa-miR-1285-5p, hsa-miR-129-5p, hsa-miR-1295b-3p, hsa-miR-1296-5p, hsa-miR-1301-5p, hsa-miR-1303,
hsa-miR-1304-3p, hsa-miR-137-3p, hsa-miR-142-3p, hsa-miR-143-5p, hsa-miR-145-5p, hsa-miR-147a, hsa-miR-147b-3p, hsa-miR-152-3p, hsa-miR-155-5p, hsa-miR-17-5p, hsa-miR-183-5p, hsa-miR-18a-5p, hsa-miR-1914-5p, hsa-miR-192-5p, hsa-miR-193b-3p, hsa-miR-197-3p, hsa-miR-1973, hsa-miR-1976, hsa-miR-198, hsa-miR-203a-3p, hsa-miR-203a-5p, hsa-miR-20a-5p, hsa-miR-20b-5p, hsa-miR-21-3p, hsa-miR-210-3p,
hsa-miR-215-5p, hsa-miR-216b-5p, hsa-miR-22-3p, hsa-miR-222-3p, hsa-miR-2276-3p, hsa-miR-24-3p, hsa-miR-26b-5p, hsa-miR-29a-3p, hsa-miR-302a-3p, hsa-miR-302b-3p, hsa-miR-302c-3p, hsa-miR-302d-3p, hsa-miR-302e, hsa-miR-30a-5p, hsa-miR-30b-5p, hsa-miR-30c-1-3p, hsa-miR-30c-2-3p, hsa-miR-30c-5p, hsa-miR-30d-5p, hsa-miR-30e-5p, hsa-miR-31-3p, hsa-miR-31-5p, hsa-miR-3125, hsa-miR-3140-3p, hsa-miR-3163,
hsa-miR-3184-5p, hsa-miR-3190-5p, hsa-miR-3200-3p, hsa-miR-320a-3p, hsa-miR-324-3p, hsa-miR-335-5p, hsa-miR-34a-5p, hsa-miR-3605-3p, hsa-miR-3605-5p, hsa-miR-3609, hsa-miR-3613-3p, hsa-miR-3672, hsa-miR-3675-3p, hsa-miR-3688-3p, hsa-miR-371a-5p, hsa-miR-371b-5p, hsa-miR-372-3p, hsa-miR-372-5p, hsa-miR-373-3p, hsa-miR-373-5p, hsa-miR-3916, hsa-miR-3929, hsa-miR-3944-5p, hsa-miR-423-3p, hsa-miR-423-5p,
hsa-miR-4261, hsa-miR-4268, hsa-miR-4272, hsa-miR-4279, hsa-miR-4283, hsa-miR-4284, hsa-miR-4318, hsa-miR-4478, hsa-miR-4485-5p, hsa-miR-4494, hsa-miR-4495, hsa-miR-4499, hsa-miR-4513, hsa-miR-4514, hsa-miR-4520-2-3p, hsa-miR-4520-3p, hsa-miR-4524a-3p, hsa-miR-4539, hsa-miR-455-3p, hsa-miR-4638-5p, hsa-miR-4639-3p, hsa-miR-4649-5p, hsa-miR-4692, hsa-miR-4693-5p, hsa-miR-4722-3p,
hsa-miR-4722-5p, hsa-miR-4724-5p, hsa-miR-4736, hsa-miR-4738-3p, hsa-miR-4740-3p, hsa-miR-4763-3p, hsa-miR-4766-3p, hsa-miR-4779, hsa-miR-4793-3p, hsa-miR-4796-3p, hsa-miR-484, hsa-miR-499b-5p, hsa-miR-500a-5p, hsa-miR-501-3p, hsa-miR-503-5p, hsa-miR-508-5p, hsa-miR-510-3p, hsa-miR-517-5p, hsa-miR-5197-5p, hsa-miR-519a-3p, hsa-miR-519b-3p, hsa-miR-519c-3p, hsa-miR-519d-3p, hsa-miR-520a-3p, hsa-miR-520b-3p,
hsa-miR-520c-3p, hsa-miR-520d-3p, hsa-miR-520e-3p, hsa-miR-526b-3p, hsa-miR-539-5p, hsa-miR-541-5p, hsa-miR-548ac, hsa-miR-548ah-5p, hsa-miR-548aj-5p, hsa-miR-548bb-3p, hsa-miR-548c-3p, hsa-miR-548d-3p, hsa-miR-548f-5p, hsa-miR-548g-5p, hsa-miR-548h-3p, hsa-miR-548p, hsa-miR-548x-5p, hsa-miR-548z, hsa-miR-5571-3p, hsa-miR-5590-5p, hsa-miR-5702, hsa-miR-575, hsa-miR-583, hsa-miR-6076, hsa-miR-6085,
hsa-miR-615-3p, hsa-miR-616-5p, hsa-miR-625-3p, hsa-miR-633, hsa-miR-6502-5p, hsa-miR-6512-3p, hsa-miR-6719-3p, hsa-miR-6720-5p, hsa-miR-6727-3p, hsa-miR-6729-5p, hsa-miR-6731-5p, hsa-miR-6741-3p, hsa-miR-6747-3p, hsa-miR-6778-3p, hsa-miR-6788-5p, hsa-miR-6791-3p, hsa-miR-6794-3p, hsa-miR-6797-3p, hsa-miR-6813-5p, hsa-miR-6820-5p, hsa-miR-6822-3p, hsa-miR-6829-3p, hsa-miR-6849-3p, hsa-miR-6853-5p, hsa-miR-6855-3p,
hsa-miR-6859-5p, hsa-miR-6864-3p, hsa-miR-6866-5p, hsa-miR-6871-5p, hsa-miR-6878-5p, hsa-miR-6890-3p, hsa-miR-7150, hsa-miR-7158-3p, hsa-miR-759, hsa-miR-766-3p, hsa-miR-7703, hsa-miR-8055, hsa-miR-8085, hsa-miR-877-5p, hsa-miR-885-3p, hsa-miR-885-5p, hsa-miR-888-3p, hsa-miR-892a, hsa-miR-92a-3p, hsa-miR-93-3p, hsa-miR-93-5p, hsa-miR-99b-5p
